Disease: Polycystic Kidney, Autosomal Dominant
Species: Homo sapiens
Database: Comparative Toxicogenomics Database
Identifier: MESH:D016891

Marker or mechanism genes (7):
- ANKS6 (ankyrin repeat and sterile alpha motif domain containing 6): PMID 12089381
- BRD4 (bromodomain containing 4): PMID 25877301
- GANAB (glucosidase II alpha subunit): OMIM 600666
- MYC (MYC proto-oncogene, bHLH transcription factor): PMID 25877301
- PKD1 (polycystin 1, transient receptor potential channel interacting): PMID 12089381, 19401297, 25877301, 28887310, 7581371
- PKD2 (polycystin 2, transient receptor potential cation channel): PMID 12089381, 15001556, 24719335, 25877301, 28887310
- PPARG (peroxisome proliferator activated receptor gamma): PMID 20210794
